Gene-disease associations from all sources, text mining included, DisGeNET
Organism: Homo sapiens

Punctate keratitis: GJB2, PLEC, NLRP1
Punctate keratosis: AAGAB
Punctate opacification of the cornea: KRT3, KRT12, CHST6
Punctate palmoplantar hyperkeratosis: KRT5, AAGAB
Punctate palmoplantar keratoderma: AAGAB, GJB2, HLA-B, COL14A1
Punctate periventricular T2 hyperintense foci: ARSA, GM2A, PSAP, SRCAP
Punctate vasculitis skin lesions: TREX1
Punctate vertebral calcifications: LBR, EBP
Pupillary Functions, Abnormal: PRNP
Pure gonadal dysgenesis: SRY, NR5A1, PGD, DHH
Pure menstrual migraine: CALCA
Purine-Pyrimidine Metabolism, Inborn Errors: DPYD, APRT
Purine-nucleoside phosphorylase deficiency: PNP, ADA, RAG1, TAT
Purpura Hemorrhagica: C3, PLAU
Purpura, Nonthrombocytopenic: C3, PLAU
Pursed lips: HSPG2, LIFR, NALCN
Purulent discharge: SERPINF2, TOX
Purulent rhinitis: RAG1, RAG2, NT5E
Pyelocystitis: XYLT2
Pyelonephritis acute necrotizing: PIM1
Pyelonephritis, Xanthogranulomatous: CD68, CCL2
Pygmy (disorder): IGF1, GH1, HMGB1, TAZ, NBEAL2
Pyloric Gland Adenoma: GNAS, KRAS
Pyloric Stenosis, Infantile Hypertrophic, 5: FOXF1
Pyogenic Sacroiliitis: POMC
Pyogenic arthritis of hip: ROM1
Pyomyositis: CRP
Pyonephrosis: PUJO
Pyramidal Tract Dysfunction: GCH1, IFT122, SPG16
Pyramidal disease: FBXO7, FBXO48
Pyramidal dysarthria: ANO3
Pyramidal skinfold extending from the base to the top of the nails: IRF6
Pyridoxamine 5-Prime-Phosphate Oxidase Deficiency: PNPO, PLP1, PTHLH, PRDX5, PDXP
Pyrimidine-responsive megaloblastic anemia: UMPS
Pyrophosphate arthritis: BTF3P11, TNFRSF11B
Pyruvate Dehydrogenase Complex Deficiency Disease, Neonatal: PDHA1, PDHB
Pyruvate Dehydrogenase E1 Alpha Deficiency: PDHA1, LONP1, PDHX
Pyruvate Dehydrogenase E1-Beta Deficiency: PDHB
Pyruvate Dehydrogenase E2 Deficiency: DLAT
Pyruvate Dehydrogenase E3-Binding Protein Deficiency: PDHX
